ferrous iron binding
Saccharomyces cerevisiae S288C, Gene Ontology annotations

Binding to a ferrous iron ion, Fe(II).

Identifier: GO:0008198
Parent terms: is a iron ion binding
Aspect: molecular function
Evidence codes: IBA biological aspect of ancestor; IDA direct assay; IEA electronic annotation; IMP mutant phenotype; NAS non-traceable author statement

Genes annotated directly (10):
- TRR1 (thioredoxin-disulfide reductase TRR1): enables, IDA PMID:18406344
- BNA1 (3-hydroxyanthranilate 3,4-dioxygenase): enables, IEA
- THI4 (thiamine thiazole synthase): enables, IDA PMID:22031445
- YFH1 (ferroxidase): enables, IDA PMID:10930361; IDA PMID:16784228; IBA
- TPA1 (oxidative DNA demethylase): enables, IMP PMID:25381260
- ISU1 (iron-binding protein ISU1): enables, IDA PMID:12970193; IBA
- KTI11 (Kti11p): enables, IDA PMID:34154323
- JJJ3 (Jjj3p): enables, IDA PMID:22367199
- RNR2 (ribonucleotide-diphosphate reductase subunit RNR2): enables, IDA PMID:11526233
- ISU2 (putative iron-binding protein ISU2): enables, IBA

Complexes and other annotated entities (2):
- FET3-FTR1 high affinity iron permease complex: enables, NAS PMID:16700543
- FET5-FTH1 high affinity iron exporter complex: enables, NAS PMID:9413439
